Organism: Sus scrofa
Source: Gene Ontology annotations
Aspect: molecular function
Evidence codes: IBA biological aspect of ancestor; IEA electronic annotation; ISS sequence or structural similarity

Genes annotated directly (2):
- KLHL17 (kelch like family member 17): enables, IEA; IBA
- SPATA18 (spermatogenesis associated 18): enables, IEA; ISS

Genes annotated directly: enables, IEA (5):
STOML2, GSDME, NME4, GSDMD, UQCC3

GO term: cardiolipin binding
Binding to cardiolipin.
Identifier: GO:1901612
Parent terms: is a phosphatidylglycerol binding
